Organism: Homo sapiens
Source: Enrichr library BioPlex 2017
Set type: proteins that physically interact with the named protein or belong to its complex
Resource: http://bioplex.hms.harvard.edu/

Genes (10):
CYP1A1 FGB GTF2E2 HSD3B2 SERPINB5 SLC38A7 SMIM12 SNRNP27 USP47 ZBTB42

Gene set: VRK1
